# Tyrosine Metabolism

Organism: Rattus norvegicus
Source: SMPDB, Enrichment Map gene sets
Note: members projected from human orthologs

Genes (13):
- Aldh3a1 (aldehyde dehydrogenase 3 family, member A1)
- Dct (dopachrome tautomerase)
- Haao (3-hydroxyanthranilate 3,4-dioxygenase)
- Comt (catechol-O-methyltransferase)
- Maoa (monoamine oxidase A)
- Got1 (glutamic-oxaloacetic transaminase 1)
- Mif (macrophage migration inhibitory factor)
- Tyr (tyrosinase)
- Fah (fumarylacetoacetate hydrolase)
- Ddc (dopa decarboxylase)
- Dbh (dopamine beta-hydroxylase)
- Aoc1 (amine oxidase, copper containing 1)
- Hgd (homogentisate 1, 2-dioxygenase)

Identifier: SMP0000006
